Organism: Homo sapiens
Source: miEAA, miRTarBase mature

microRNAs (10):
- hsa-miR-151b
- hsa-miR-7160-3p
- hsa-miR-5591-5p
- hsa-miR-6726-5p
- hsa-miR-920
- hsa-miR-151a-5p
- hsa-miR-4300
- hsa-miR-1292-5p
- hsa-miR-4487
- hsa-miR-4779

microRNA set: ZNF469
